PD241929
Homo sapiens, Probes & Drugs

Targets (4):
- PPO2: biochemical pActivity 4.83
- PPO4: biochemical pActivity 4.83
- PPO3: biochemical pActivity 4.83
- PPO1: biochemical pActivity 4.83
